# 309 min post first-cleavage Ce

Organism: Caenorhabditis elegans
Source: WormBase development annotations

The time period encompassing the 309th minute post first cleavage at 20 Centigrade with respect to Sulston's lineage tree.

Genes expressed at this stage: WBPaper00040986 (72):
die-1, lin-26, zip-8, R144.3, rad-54.L2, eor-1, T22C8.3, nhr-25, pbrm-1, ceh-6, gadr-1, F21D5.9, cep-1, ceh-32, elt-1, nhr-49, pal-1, ceh-41, lsy-27, mir-57, sdz-28, pha-4, dhhc-10, moe-3, rbm-26,
glp-1, egl-27, dsl-1, mnm-2, elt-6, tlp-1, sup-37, ceh-43, saeg-2, egl-5, C25D7.10, myrf-2, nhr-69, madf-10, ttx-3, nhr-23, pros-1, alr-1, swsn-7, ceh-21, ama-1, tbx-11, F16B12.6, C50F7.5, B0310.2,
tbx-9, dpy-31, cnd-1, sma-9, lin-32, vab-7, fkh-4, ceh-16, pgp-3, nhr-68, attf-4, tbx-8, tps-2, cdc-5L, eef-1A.1, mab-5, ges-1, nhr-171, nfyb-1, unc-130, lin-11, lin-39

Identifier: WBls:0000420
Parent terms: is a occurrent; is a C. elegans life stage occurring during enclosing embryo; part of enclosing embryo Ce
